# Ataxia-telangiectasia

Organism: Homo sapiens
Source: Enrichr library Rare Diseases GeneRIF Gene Lists
Set type: genes associated with a disease
Resource: https://www.ncbi.nlm.nih.gov/gene/about-generif

Genes (131):
MRE11, NBN, CDC6, MTOR, BRCA1, NOTCH1, XRCC5, PML, RB1, CDC25A, ATR, MIR18A, TERF1, RECQL, ERCC2, RAD51, HIF1A, RRM2, SMC1A, XPA, MDM2, FANCD2, ATMIN, KAT8, FANCI,
ELAVL1, BID, RELA, RPA2, BRCA2, PAXIP1, ATF3, RSF1, MDC1, RNF8, KMT2A, CDKN1B, AKT1, AURKA, BAX, RASSF1, MLH1, NABP2, BRIP1, TRIM28, ERCC1, APTX, PTEN, MYC, SIRT1,
CDK1, RBBP8, MSH2, MAPK3, TERT, CDK2, MAPK14, KAT5, MICA, CLSPN, PARP1, RAD50, MCPH1, CDC25C, NFKB1, TOP2A, H2AX, RPA1, USP7, ATRIP, POLH, TERF2, HTT, BLM, SETX,
DDB2, PRKDC, RAD9A, TIMELESS, CHEK2, RAD17, ETAA1, NPAT, TP53, POT1, SP1, TOP1, CCND1, NHEJ1, SMG1, FANCM, KLRK1, IGF1, ERBB2, APEX1, GSTP1, WRN, TP63, CHEK1, PCNA,
EXO1, WEE1, CDKN2A, TP53BP1, IGF1R, MAPK1, DCLRE1C, XRCC3, STK11, MDM4, ATM, GSK3B, TGFB1, ABL1, TOPBP1, TCL1A, E2F1, HIPK2, CDKN1A, PPM1D, XRCC1, STAT3, PALB2, PRKAA1, IKBKG,
SOD2, PLK1, BARD1, TRIM29, CDT1, XRCC4
